hsa-miR-502-3p
Homo sapiens, Enrichr library TargetScan microRNA 2017

Set type: predicted targets of a microRNA
Resource: http://www.targetscan.org/

Genes (1907):
ITPK1, SSR3, ODAPH, TENT4B, FAM217B, DBT, PCGF5, RALBP1, PIGX, SLC39A1, ABCC9, EFNA5, PRMT6, SPOCK1, TUSC1, PIK3R5, CTNND1, ARRDC4, RELL1, FAM120C, NF1, SH3BP5, SP140, PARVA, CHMP1B,
NDUFC2, NUDT12, PLEKHM3, UBR3, DAP, CCN4, SLC7A11, RCOR1, KLHL13, LUC7L, FBXO25, NFX1, DCLK1, GGA2, B4GALT1, EVI2B, TRAF5, ABCG2, SHC3, PAPOLG, CAMKMT, AHNAK, RIT1, FSCN1, CAPN7,
FOS, GTF2E1, TRMT9B, C9orf72, SYNE2, TAF1, TRMT61A, PURA, NUDCD3, TSPAN31, DCUN1D5, UST, C5orf24, RSPO3, PCDHGB3, ARL6IP1, TMED7, GDE1, SLC5A7, CEMIP2, SREK1, CHD5, RNF40, VANGL1, PEG10,
TMEM41B, SPIN1, CCDC170, PTPRO, PODXL, MTERF1, SIK3, SEC14L5, KIAA0232, CYTH1, PAQR3, ZNF737, TMEM167B, ADAMTS3, CEP170B, CAMTA1, XKR5, ALDH1L2, DRP2, RO60, CIAO1, NOTO, SGO2, TIMELESS, SS18L1,
MAPK9, ZFP1, ARL17A, NTNG1, LIN52, SRXN1, CCR9, PDE8B, HERC1, HM13, STEAP2, LDLR, RALGPS2, ADAMTS1, MAN1A2, NECTIN4, ARHGAP6, TARDBP, PGAP1, CUL5, EML6, MTRF1L, ITGA9, SMYD1, GINS1,
SERP2, MYO3B, GLB1, CAMKK1, FAM131B, RAB3B, NDRG3, PICALM, RPS6KA6, TERB2, CLIC5, PGR, NCAN, ASPNAT, ARHGAP1, KCNC1, LBP, EXOC8, TOLLIP, LHFPL2, MACROD2, ZNF805, CCDC93, RAB42, BPNT2,
RNMT, GATD1, CHMP4C, BTRC, ZC4H2, PGRMC2, HYCC2, PNMA2, C16orf54, TSPYL6, MYLK4, TUB, SCN3A, ZNF652, TRIM7, AMN1, WDR33, CACNA1E, HTT, HTR2C, CCR1, GPR132, TC2N, PEX5L, FOSL2,
CLSPN, KRAS, ARFRP1, PRMT8, PCDH20, RBMS3, PCDHGA11, E2F1, CHST13, PCDHGC4, PTGS1, UBE2J2, IL11, GLI3, UPF3B, ZNF280B, ILDR2, NQO1, ABCC5, CHST3, RPL28, RNF141, USO1, NR5A2, ZDHHC15,
MAB21L1, RBM17, SGPL1, ZBTB43, C18orf54, PPP1R18, CMKLR2, PRPH2, TLL1, NAF1, VSIR, RPS10-NUDT3, RPP30, BAG5, SLC6A20, RNF38, ALG6, ANKRD36B, RMP64, MAP9, MTNAP1, ASPH, EMC4, THSD7A, GATC,
VIT, ABL1, ECE2, IL21R, IDS, COL12A1, PTPN21, ALPK3, NANOS1, COG5, ADGRF2P, GIPR, PPP1R9A, SCAF11, TECPR2, CEACAM1, WDR3, HEATR1, PRKAR2B, GIMAP1, HMGN3, XPO1, PPARA, ARHGAP23, MSL2,
ERCC4, PAFAH1B1, SLC7A14, SERBP1, SCD5, ATAD3C, GP2, SUMF1, ZNF148, ZFX, TMEM201, NCOA4, SET, PRRG1, TRAF4, YPEL2, PSMA5, ZYG11B, CLHC1, CNOT6, CBL, PAIP2B, MMAB, SLC48A1, ERMN,
PARP9, TP63, DIPK1C, LEFTY2, ZNF816-ZNF321P, SWAP70, HS3ST5, ATP11B, PTX3, PARP11, TMEM144, SMARCA1, UBE2R2, AFG3L2, ARID5B, LSAMP, TSPEAR, FBXW2, PTCD1, MTMR6, NR1D2, TMEM236, BNIP2, ZCCHC3, GASK1A,
PIK3AP1, CDCA4, RUBCN, RNF183, MID1, WDR82, CLEC7A, STAU2, ARHGEF6, PCDHGA1, RCC2, MTR, COL5A3, CCDC50, EPN2, PRMT2, RAI14, EZH1, PNLIPRP1, FUT6, ATP8B4, LCN10, ELMO1, CYP1B1, NNT,
TNFSF13B, HMGCS1, TMEM82, KANK4, TSN, UCK2, NUB1, RBMS1, ATCAY, PPP3R1, RPH3A, GLUL, FBXL7, KRT85, ETF1, JPH4, ZNF488, HDHD2, MICB, SHPRH, OSBPL3, CFAP97, TLL2, PCDHGA12, ZBTB8A,
TGOLN2, METAP1, TREM1, USP36, DCDC2, HOOK3, NMT2, STAG3L3, RASSF5, RCHY1, PTGDR2, JRK, EXD2, NAALADL2, TXNL4B, SPRR1A, SIX4, DCUN1D4, TET1, SEC61A1, ERBIN, CDV3, RNFT2, KMO, CHP2,
LRRC8C, PITPNB, CRNKL1, SPTA1, PPP2R2C, THEM4, CHD2, CHODL, HTR1F, KLC1, ZNF473, TNKS, CFAP91, ELAVL2, FUNDC2, ZNF585B, ZNF627, LGR4, COL10A1, TIPRL, NPTXR, PRKAA2, ADCY7, RAB6C, CLDN11,
KLHL23, LGI3, CTLA4, PGS1, PDE10A, PAX7, CREG2, GAS7, AP1G1, MTSS1, AP3M2, LACC1, LRRC58, RIN2, JMY, NOS1AP, VASH1, CARD8, WTAP, ADIPOQ, GPR62, TSPAN4, HOXC13, AK4, SEC14L4,
FOXO3, OSMR, TMEM169, UBR1, NPNT, GNPNAT1, ZNF654, LASP1, FGF23, NUDT3, LINC02902, PCDHGB5, ELOVL2, SLC31A1, CCDC63, ZNF718, FAM107A, FBXO30, DOK6, PLS1, RTL10, JCAD, HK2, NPHS1, TPK1,
MBP, CD2, KCNB2, NIPAL3, PFKFB3, SLC12A2, SSX7, SLC30A8, FJX1, ATF7, AZIN1, NDST1, RC3H1, MDP1, TAF5L, GNPTAB, CDK12, TMEM65, PDE4C, PGK1, TFCP2L1, ZNF708, FGF5, ARID4A, TRIM23,
ANKRD50, ETNK1, MYT1, JDP2, MGRN1, RETSAT, SLC5A3, RNF144A, CLN8, THBS1, TEDDM1, KCNK6, HGSNAT, JAKMIP3, SLA2, MS4A6A, LYRM2, IBA57, FBN1, GPX3, PRND, PHOX2B, NSUN4, CD200R1, EXOSC6,
GALNT16, APOL4, ZNF365, CLEC12B, NEDD8-MDP1, KCNJ2, CRNN, PDCD2, HOMER2, ZNF430, LRIT3, PPP1R3C, CYP27C1, ABHD17C, CEP126, RALYL, IPO9, SOCS4, KLF11, ACER2, PITPNM3, SSU72, CDC14B, PCSK5, KCTD9,
ARHGEF26, SERPINB8, GPR107, BBS10, SSR1, ZC3H12C, CD46, SYBU, LRP8, PHAX, FIBIN, ISM2, XIAP, MCMBP, HLA-DQA1, STX6, GABRG2, TMEM213, PXDC1, DDX3X, DCLK3, TRIM5, NIPSNAP2, BCL7A, XK,
MGAT1, ALDH7A1, POMT2, PLXNA2, ASTN2, DLEC1, MXRA7, RIMS4, SMG1, CPTP, SLC35A4, TBC1D25, OTULINL, ADCY2, CPLANE1, APEX2, OLFM3, NAA38, GLCCI1, ZNF90, SLC5A1, TRERF1, STARD7, GPR12, MSTN,
MTPAP, UBE2V1, TMTC1, TMEM248, NSG2, SEC63, LMX1A, GASK1B, EEIG1, VSTM4, PROM2, ANKRD33B, TRIM27, EGLN1, PPIA, KNSTRN, PNPLA5, ALDH18A1, REPS2, ZNF674, PGAP4, CSNK1G1, P2RX1, RAPGEF2, TFPI,
AP1AR, PLD3, TOR1AIP1, KBTBD8, LYRM7, DDX51, SLC32A1, MLLT6, STAT5B, PHF13, NAA16, UCP3, IGF1, NFAM1, PRELP, WNT5B, PCDH17, HECA, DLG2, NT5DC3, TGFBR3, MCL1, RFLNB, NECAB1, ANKRD28,
AGO1, PCDHGB2, C1QTNF3, LIN28A, LGI2, E2F7, SLC6A19, MYCN, ZNRF3, SAA2, NFAT5, ZNF471, RAB2B, GABRA4, DENR, SV2B, IBSP, YAF2, NAA60, IFT57, LGSN, UBE3B, TEPSIN, UBQLN1, CHD6,
UCHL5, CCDC88A, EBAG9, SSX2B, NRBF2, FASTKD2, ZNF704, LEPR, MICAL2, XKR6, STK24, AKT3, CCDC152, ZNF28, FCGR1A, KDM4A, SIN3A, TNIP3, SSX1, PI4K2A, FNBP1L, CLTB, SLC25A12, SLC35F6, AK7,
G6PC1, LHX1, NOP2, REM1, PSD3, SVOPL, MYBL2, ADAM12, RPL15, SP3, ZNF800, ZNF518A, WBP1L, NAGA, NUS1, AKT1, CLMN, ZIC1, PCDHGB6, SIGLEC15, NRXN1, DIO2, MTM1, SLFN13, IRF4,
PCDHGC5, SNRPD3, HOXD10, TACC2, CSDE1, MMP24, EIF1AX, CCDC69, POU2AF1, TMEM151B, GTPBP2, ECM2, KLF13, RTF2, CES3, STAG3L2, VSX1, PLXNA4, IER5L, ZNF527, KIF26A, ALPK1, FECH, ORAI2, MFSD11,
GPR180, LRRC27, C21orf58, KCTD7, PIGA, HIP1, MGAT4A, COMMD9, DUSP19, ERC2, PEDS1-UBE2V1, CYP39A1, PTCH2, TES, BEND4, MAX, MAPK1, RAD18, MYOZ3, ZFP14, NME6, DTNBP1, CNTN1, S100PBP, RAB11FIP4,
CZIB, POLR1F, TRIL, MYNN, CPXM2, NOM1, TMEM170B, ZBTB38, STX3, LPIN1, SLC6A15, SYT7, CYP17A1, COX20, MAB21L4, ANKRD52, NEDD1, LIN54, PCDHGB4, MMEL1, TIMM10B, DCAF4L2, CASP10, IP6K1, PYHIN1,
KLLN, ELOA, NT5C2, ANKRD12, ZNF155, ZMYM4, PGAP3, PAG1, CHMP4B, COX18, ZDHHC3, GAN, TRIM58, GATAD2A, CRACD, LBR, TCEAL4, HSPBP1, FXR1, JADE1, GORASP1, SCN4B, LYSMD3, CORO2A, ARPP21,
ASAP2, DSTYK, RAG1, PEX11A, INSL6, SEPSECS, PTPRG, AADACL3, CST3, TM6SF1, XPO4, CTTN, SNX1, ZRANB3, XYLT1, ACTC1, EPHA10, FGF9, KCTD11, DCANP1, DMD, IFNE, PEG3, FEM1A, ENPP4,
SMU1, FGF13, RIMKLA, RAB43, RAP2B, ERN2, TMED1, DNAJC24, SLC9A4, FAM161A, PFKFB2, TCEANC2, LARP4B, MAPK4, ALG10B, PIKFYVE, CST9, GPR155, MSI1, GRIA1, UNC80, SCN2B, E2F3, PTPN2, PVR,
EN2, HECW1, TMCC3, KCNH1, PTGS2, ZNF236, ASCC3, BRIP1, TXNDC16, XKR9, PNISR, LOX, SERTAD2, ZNF662, KIF3B, ABHD18, TMEM98, MITF, NSL1, DRC8, RNF145, ABCE1, GPR65, TTC14, YME1L1,
HERC3, FAM53A, ANKDD1A, GOLGA3, SLC12A6, USP24, SHTN1, TBC1D26, NUP54, EIF5AL1, ITGB3BP, RTL6, LRRC57, PHF11, ZNF317, NUP58, ZNF606, PRR11, FOXN4, PHACTR2, MAPK1IP1L, ZRANB2, MYO5A, TP53INP1, RALGPS1,
METTL21C, RGS5, SYNPO, PCDHGC3, NAA30, UBE2H, ERAP1, MYO10, INHA, PXDNL, RSU1, USP47, SLC35F3, SUMO1, PML, CFAP44, CD47, HSDL1, PALM2AKAP2, CNDP2, NDUFV3, ACOT11, SAR1A, RBM12B, EPG5,
ITGA2, SLITRK3, ARL16, ZNF780A, ACTN1, SLC39A9, RAI2, POU3F1, NFASC, PRRC2C, KLHL31, ZNF530, ACADSB, MTCL3, CD109, COPS2, SEL1L, ZBTB33, ADD3, MANBAL, RPRD1B, KDM4C, STK10, SSH1, ZPBP2,
PAPOLA, HOXC11, CREB3L2, SPN, CHD7, APC, UNC13A, SOX7, ART4, CACNG7, AARSD1, KLF12, SEPTIN11, EFNB2, TMEM185B, STN1, ERO1B, ABLIM1, ZNF721, ZNF616, CPEB2, LAMP2, ACTR3B, CLVS1, ISCA1,
PTF1A, NAV1, GPM6B, ADAT2, SETD7, DYNC1I1, TDRKH, EXOC5, NUCKS1, DCAF8, TMCC1, PTPN14, C1orf52, SATB1, PCDH19, UBXN7, CLEC5A, FRS2, MARS2, ZNF706, AK3, ATXN3, ATL1, IFFO2, PLA2G4E,
CACFD1, METTL8, ATP5MF-PTCD1, SIRAL2, GM2A, NUDT4, OPA3, PPA2, TENM2, GABPA, HTATSF1, ABHD3, CTSC, SC5D, CCDC3, TMEM67, LYPLAL1, BRWD3, SPATA2L, ZKSCAN8, SLC23A1, EEA1, SNX13, KCNA6, GRIA2,
SLC7A5, FLYWCH1, SSX2, ADCY6, ZNF326, RASSF2, RAB30, OGT, KPNA4, NRCAM, RCOR3, FUT2, PMAIP1, RAB34, PAX9, ST8SIA2, RAP2C, PDLIM5, PDE3A, NKAPL, NAP1L5, ERI1, SMARCC2, MRPL19, SLC4A8,
METTL2A, RAB3IP, LZTR1, ZNF605, GDPD1, SMOC2, IFITM10, TAFA2, LNPK, KCNJ9, TBC1D20, UBQLN4, CFAP263, ZBTB44, FAM124A, CLASP2, SP7, OGDH, MTF2, RHOU, TRPV6, JAZF1, NKPD1, MRPS27, FOXP2,
GTF2H1, GNE, ESRRG, POU3F2, PROK1, TREML4, CLIC4, LMOD3, MDGA1, TBL1XR1, HAUS2, KCTD21, BCOR, BCO2, ORC6, ST14, HEMK2, PDP2, MTMR7, TNFRSF1A, IRAK1BP1, PRR23C, SFRP4, CFAP418, CCN3,
RNASEH2B, JAG2, RAB11FIP3, INTS6, SYNJ2BP, DIAPH1, RNF157, ANKRD27, BMPR1B, PLK2, ENTPD3, UBA6, SESTD1, GLI2, SEZ6L, ZNF367, NTRK2, MYEF2, DNAJB6, PTH2R, AKT2, RPRD1A, RAB6A, AHCYL1, CDK16,
CHIC1, PCDHGA2, BTAF1, MR1, ARHGAP21, PRKAB1, TSPAN32, TWSG1, SUPT7L, PSMD11, TMEM52B, DYNC1LI2, FBN2, GNA13, PRP4K, MAGED2, SARM1, XPC, KLHL30, PCDHB16, RGPD5, PGPEP1, THBS2, BPIFA2, BRI3BP,
POR, NKAPD1, EMP2, TENT5A, TYW5, DNM1L, LYPD5, TBC1D23, SMIM14, FAM163A, PLEKHG6, TTLL6, AQP4, SCARB2, SIRT5, PAX5, PLAGL2, ENPP5, MBL2, RORA, MAPKAPK3, BTBD9, INSIG1, DPP10, ZNF483,
ADD2, HS2ST1, FAXDC2, MYT1L, PCSK9, LUZP1, PCTP, AFG2A, NUFIP2, CYP24A1, PLEKHA1, HES2, C3orf62, SPOPL, DDX20, NRP1, SESN1, CALD1, ATP6V1C1, TIMM8A, COG3, RPS6KB1, PCDHGA5, USP9X, PCDHGA6,
ATF7IP2, SNX29, BMPR2, PALS1, TRDMT1, PCGF2, FRMD8, ZNF549, ADAP2, KIF21A, ANTXR2, BCAT1, ZSCAN31, CPT1A, PLEKHB2, OTULIN, MOB1B, SSH2, ACVR1, ZNF425, RCBTB1, KLHL28, LHFPL6, PYROXD1, UBE2E2,
SRPRB, RRP15, RAB27B, TULP4, PSIP1, PACSIN2, PHTF2, CRK, STK35, DIP2A, ZNF280D, ARIH1, FOXC1, PFKP, KCNA3, PCDHGA8, GPR82, RGPD6, MAP3K9, KCNT2, SERAC1, UNC5C, PSME3, ZC3H6, ARAP1,
FLT1, CD83, MEF2A, RECQL5, NAB1, ADGRE2, MGAT3, UNC45B, PTCD3, KAT6B, ADGRA1, KLHL2, SPATA6L, NIBAN1, KATNAL1, TET3, SRL, TRMT6, LRR1, FAM216B, CLASP1, ATXN1, AGPS, PCDH9, ZIC4,
ZSWIM4, GUCY1A1, ST8SIA5, GLG1, SYK, RMND5A, TRA2B, PTPRT, NDRG1, MOSMO, CEP128, CEP19, DYNLT3, SLC35E1, GLRX5, RBBP4, PPP1R3D, TNRC6B, A1CF, SURF6, FMNL1, PRKCI, OTUD4, PRKAA1, SETX,
ARSA, ZXDB, MPPED2, MTUS2, LRRTM3, NPAP1, RHBDL3, TMEM218, RUNX1T1, ADAMTS9, PENK, CUX1, BMPER, OLFM4, GPC6, KLF10, USP48, KIAA0408, CACNA1I, HEY1, TRIM66, DCUN1D2, NDUFAF6, PCDHGA7, CYP20A1,
SH3TC2, MAFG, SPIN4, SAMD12, NUDT13, CCDC62, FOXRED2, TRADD, HIF1AN, DUSP3, DDHD1, ZNF557, PCDH11Y, ONECUT2, GRM1, SLC25A26, TRDN, ZNF264, PDE11A, KIAA1755, TNFSF14, PCDH11X, GREM2, PRKCQ, ICOSLG,
PPP3CC, RPH3AL, PPM1B, STRN, RIMS2, COMMD6, RBM3, KIAA0040, TACR1, RAD21, ZDHHC21, ISCU, CDH5, MDGA2, RUBCNL, AGFG1, ZFP42, DTNA, STIM2, TSEN2, IL17RA, IL18R1, SEC24A, YY1, RBM41,
LAMC3, ZNF599, TRPA1, ARHGEF10, EIF4EBP2, SEMA3C, POU4F2, HYCC1, GLIS3, CLEC4D, LRRC59, IL25, THOC3, ZNF10, BHMT2, NPR3, LRRC17, TSPAN5, TRAK1, SLC25A13, POP1, NRAS, TMPRSS13, RUFY3, ATG12,
TSPAN2, CNOT6L, MOB3B, KBTBD2, BNC2, FAR1, CCP110, CLN5, DIDO1, ALPG, NHSL3, NADK2, TMEM97, HSPB2, EHHADH, INTS2, INPP5F, TJP1, DDHD2, GXYLT1, OAS3, EIF5A2, C9, TRIM14, ZNF681,
ACVR1B, LTBP2, DST, SPTBN1, SMAD3, COL4A3, VPS26B, PRRG4, MRPL35, PDZD2, PRKAG1, DGKB, LDHAL6A, UGGT1, LY75-CD302, SVOP, OTUD7B, TMEM135, ASPHD2, TOMM40L, PAFAH1B2, LRRC15, CTSS, CHKA, SLC25A20,
SCN2A, ZNF304, KLF3, CORIN, LRPAP1, NLGN4X, CDC27, LRRC8B, PIP4K2A, NFE2L1, ASB1, AHRR, TBCC, CRAMP1, NEFM, PCK2, TSHZ3, TIMM44, TMCO4, BCHE, MED10, SHISA9, CIPC, CACNA1C, DAPK1,
CPM, TCF24, EFCAB14, ARMC10, DCAF4L1, LSM5, PHKB, PHF8, SSTR1, CNIH3, ALDH1A3, CBFA2T2, CD84, SPRED1, FSAF1, CALM1, SASH1, MMS19, TNS3, THAP2, SETD3, COMMD2, KRABD3, ATP1B1, PHF21A,
KDM7A, CABLES2, CDCA5, PIK3C2A, F8, FBXL20, CYB561D1, CD302, SNX18, ZNF780B, INO80D, RDH16, PLCXD1, AMDHD1, PRKCA, ADARB1, HEG1, DUSP26, IRAK3, SIM1, TRABD, GRM6, TYW3, ZNF394, TLR4,
PRICKLE2, RAB22A, RIMS3, ZNF716, RPUSD4, GDF6, C8orf33, NKX3-1, MFAP3L, ARHGAP26, LPL, TP53RK, GJA3, SLC26A6, PFKL, LAIR1, ZNF551, MBD1, ST8SIA3, RFFL, SRSF3, ARNT2, BIRC3, EEF2K, NR4A3,
LIN7C, DISC1, CENPQ, SHCBP1, ARHGEF15, YTHDC2, AASS, NUAK1, GPKOW, ADO, SSX4, PARL, SRCIN1, CCDC40, KCNQ5, ZNF714, PTBP2, MCU, AHR, ZNF862, PNPLA3, NAT16, DHX38, ANKRD34C, RAB9B,
MAGEA5P, TMSB15A, METTL2B, DCC, NLK, AMOTL1, NPC2, CYBB, RBM7, PLEKHA2, KCNE3, KIAA0825, AKAP5, PITPNA, ZNF696, F11R, PPP2R5E, MTCL1, LARP4, FBXO9, EDNRA, GJA1, SMARCAD1, RAPH1, SLCO5A1,
MASP1, RGS3, DTWD2, IRS2, PACS2, CNP, PCDHGB7, WDR26, NHLRC3, ARK2N, DNM3, IQCC, GON4L, KCNA1, RAP1A, PCDHGB1, TADA2B, BCLAF3, INSM2, B4GALT5, SOX11, OLIG2, ZCCHC8, RGPD8, TLCD2,
LPGAT1, DHRS3, KIAA0513, PAMR1, MDM4, CROT, ARHGEF12, LIN28B, URI1, MARK1, KCNT1, ATP5MC3, C11orf58, GRK3, TRMT10A, MIP, CIT, VWA3A, WWC1, EMC1, LONRF2, TPM3, HEMK1, SH2D4B, ZC3H12B,
DCAF17, SLC2A6, MYH10, GNB1, CDS2, SERPINA9, ISY1-RAB43, IGFBP5, HAVCR2, SLC35D3, MAF, MEF2C, ERBB4, TESMIN, SNX16, AFF1, GAPVD1, PTPRF, PRSS12, CYP4F11, TUBB1, L3MBTL4, STC1, ANP32E, TEKT4P2,
ZNF189, SRPK1, CSNK1A1, RUNX2, PCDHGA9, PAQR6, KLF6, DRD1, YOD1, MTF1, DCX, ABCD2, SBNO1, LRTOMT, BICRAL, ACTR2, GCNT4, OTUD3, MICAL3, SPTLC3, STAT2, NBEA, FMO2, TFDP2, BMP8B,
ABHD13, APAF1, IL24, USP46, ANLN, GLT1D1, GFRA1, WDR5B, CCDC144NL, CREB1, DCP2, NBR1, PRDM7, PUM2, ZNF697, RBM33, YTHDF2, YIPF6, ITGA11, TMEM220, SLCO4A1, SH3PXD2A, ATP11A, MAEA, CRISP2,
DLGAP2, PTGER3, PCDHGA3, EPDR1, MPL, TSC1, GPD1L, IL38, MBD4, CDIN1, RPE, SCML4, C8orf44, FHIP2A, CCSER1, SEPTIN9, SEMA3D, PDE3B, NONO, BHLHE41, SEPTIN8, MMS22L, GATAD1, FOXN3, PPM1H,
KCMF1, NARS2, GJD3, EVI5, AK2, SRFBP1, MAP3K21, MAPDA, SEMA5A, DCAF8L1, RIMS1, USP37, TSFM, SRGAP3, FNBP1, AIFM2, GSE1, CADM2, HLA-DQA2, SLC8A2, LAMTOR3, PTPRD, GIGYF2, RNF5, PEX2,
SELE, IGSF3, NIPAL4, KBTBD12, CCL11, MARCKS, RBMS2, ATP2B4, HSPA13, B2M, APOL2, KCNK10, GRM5, PYGB, LMAN1, PCDHGA4, TDRD6, MTMR12, TMEM198, MYRF, GRIK3, COL19A1, IFT54, PCDHGA10, ZNF644,
TAMALIN, HRH4, EPCIP, APOL1, NIFK, WHAMM, TAB3, MARF1, ACVR2A, OPCML, MTMR10, DIP2C, TAS2R20, UHRF2, SLC7A1, CCDC186, RNF10, SLC27A6, TTLL5, IPO11, KIF1B, ANKRD55, URB2, HNRNPDL, SNX22,
LIPA, LIX1, NKD1, GABRB2, C2orf68, CLEC2D, BSPRY, GRIN2A, CDKN2B, ZNF208, ZC3H14, CADM1, UBA2, UBR5, APPBP2, NXT2, POLR2E, UNC45A, G2E3, IL17F, RNF14, AMOT, SACM1L, ANKRD10, AP5Z1,
ZDHHC8, GOSR1, SLC1A3, CERS5, HECTD4, ATP2B2, MEGF10, SLC34A1, PRPF3, SSX3, GINS4, ITGA3, AQP3, ZFHX4, LITAF, IQGAP1, MCC, TPP1, LDHA, OSBP, GET1, THSD4, QKI, PLCB1, MFN2,
PAQR5, ENO2, CBLL1, CKAP4, AFF4, ENKUR, PPDPFL, SLC2A12, CDH6, NPEPPS, PLS3, KLF9, PPP3CA, KDM8, PURB, NFYB, NSD3, EPAS1, SSX4B, CLCN5, GDPD4, CREB5, CDK6, TAOK1, POU2F1,
ZNF844, SLC1A2, SGTA, TTN, GCA, KDM5A, FLRT1
